cytokinesis defective early emb
Caenorhabditis elegans, WormBase phenotype annotations

Cytokinesis is abnormal in the first or second stages of cell division.

Identifier: WBPhenotype:0001078
Parent terms: is a cytokinesis variant emb; is a early embryonic lethal
Child terms with annotated genes: sister chromatid segregation defective early emb (90); cleavage furrow defective early emb (143); cytokinesis fails early emb (54)

Genes whose perturbation gives this phenotype (30):
- air-2 (Aurora/IPL1-related protein kinase 2): (RNAi) WBPaper00003320
- bir-1 (Chromosomal passenger complex protein bir-1): (RNAi) WBPaper00003470
- cdc-42 (Cell division control protein 42 homolog): (RNAi) WBPaper00004196
- cyk-3 (Ubiquitin carboxyl-terminal hydrolase cyk-3): (RNAi) WBPaper00005319
- dnc-2 (putative dynactin subunit 2): (RNAi) WBPaper00034709
- dyn-1 (Dynamin): (RNAi) WBPaper00005664
- ect-2 (Protein ECT2): (RNAi) WBPaper00026774
- gna-2 (glucosamine-phosphate N-acetyltransferase): (RNAi) WBPaper00005868
- ify-1 (Securin-like protein): (RNAi) WBPaper00005604
- ima-2 (Importin subunit alpha-2): (RNAi) WBPaper00005868
- M03D4.4 (C2H2-type domain-containing protein): (RNAi) WBPaper00003163
- mei-1 (Meiotic spindle formation protein mei-1): (RNAi) WBPaper00006085
- mei-2 (Meiotic spindle formation protein 2): (RNAi) WBPaper00006085
- mig-22 (Chondroitin sulfate synthase mig-22): (RNAi) WBPaper00005868
- nmy-2 (Myosin-11): (RNAi) WBPaper00025163
- nud-1 (Nuclear migration protein nudC): (RNAi) WBPaper00005905
- par-4 (Serine/threonine-protein kinase par-4): (allele) WBPaper00038098
- pbs-2 (Proteasome subunit beta): (RNAi) WBPaper00005868
- rab-11.1 (Ras-related protein rab-11.1): (RNAi) WBPaper00034709
- rho-1 (Ras-like GTP-binding protein rhoA): (RNAi) WBPaper00004196
- sep-1 (Separin homolog sep-1): (allele) WBPaper00040142; (RNAi) WBPaper00005604
- sqv-1 (UDP-glucuronate decarboxylase): (allele) WBPaper00005540
- sqv-2 (Beta-1,3-galactosyltransferase sqv-2): (allele) WBPaper00005800
- sqv-4 (UDP-glucose 6-dehydrogenase): (allele) WBPaper00005541
- sqv-5 (Chondroitin sulfate synthase sqv-5;Hexosyltransferase): (allele) WBPaper00005867; (RNAi) WBPaper00005868
- sqv-6 (Xylosyltransferase sqv-6;protein xylosyltransferase): (allele) WBPaper00005800
- tlk-1 (Protein kinase domain-containing protein;Serine/threonine-protein kinase tousled-like 1): (RNAi) WBPaper00026599
- ubc-12 (NEDD8-conjugating enzyme ubc-12): (RNAi) WBPaper00005868
- unc-45 (UNC-45/Cro1/She4 central domain-containing protein): (RNAi) WBPaper00031424
- zen-4 (Kinesin-like protein): (RNAi) WBPaper00003163

Further genes annotated to more specific terms (223):
his-52, mix-1, W02D9.2, Y73B3B.3, kel-8, his-53, rnr-1, lig-1, mcm-6, Y71H2B.2, gpr-2, his-2, ran-3, pfn-1, puf-7, kle-2, rack-1, zyg-9, wsp-1, ZK1127.5, rfc-1, K06A5.2, cgh-1, evl-18, his-66,
cnx-1, him-10, hars-1, F58A4.6, mig-2, puf-5, his-17, mfap-1, rfl-1, pri-2, K07C11.11, arx-2, unc-44, klp-18, his-35, his-3, atn-1, wve-1, pri-1, ani-2, his-54, his-31, his-68, cin-4, hcp-4,
rig-4, his-57, sec-3, sds-22, zyg-11, dhc-1, rga-8, spd-5, tbg-1, gpr-1, cyk-4, calu-1, npp-3, hcp-3, cyb-3, swsn-6, ZK632.18, ndc-80, his-62, rsa-1, ani-1, ruvb-2, plst-1, chc-1, his-63,
rab-7, his-18, mlc-4, knl-2, T04A8.7, rpn-9, par-2, sec-31, acs-1, sas-2, his-46, pid-3, plk-1, spd-2, mcm-7, T24C4.5, gsp-2, his-28, gdi-1, his-22, enpl-1, his-67, ecps-1, C29E4.12, atx-2,
mcm-5, col-84, klp-19, rac-2, tac-1, W03C9.5, his-19, taf-5, his-40, his-8, rfc-4, rfc-3, mog-5, spd-1, his-44, ifa-1, snx-1, his-7, his-21, mbk-2, Y57A10A.5, scyl-1, cpn-1, Y73B3B.1, ptr-2,
twk-26, his-50, lin-5, puf-6, his-51, ced-10, his-20, klp-7, pygl-1, C17G10.13, scc-3, F56C9.12, htp-1, dli-1, his-60, cdl-1, H31G24.1, R09B5.11, cdc-48.2, rnr-2, capg-2, rpa-1, spt-16, smc-4, cdc-48.1,
knl-1, puf-3, klp-12, hcp-6, eif-3.B, lrr-1, pcn-1, zyg-8, pold-1, his-56, his-64, his-6, cdt-1, tor-2, let-502, tbb-2, cdc-14, T10B5.3, esyt-2, his-15, knl-3, cpsf-2, cyk-1, rpb-11, npp-9,
npp-20, arx-1, pes-7, cyp-31A2, F35A5.8, rga-3, top-2, his-39, his-47, rme-1, his-11, arf-1, eftu-2, car-1, cks-1, bbs-4, icp-1, his-5, dut-1, rpt-6, air-1, his-61, csc-1, gck-1, his-58,
C49C8.6, F33D11.10, syf-1, mel-28, cdc-25.1, his-1, vrk-1, his-49, his-27, mcm-3, ran-1, par-3, 21ur-15248, jac-1, his-38, his-65, cdc-6, gfat-2, his-4, ego-1, mcm-2, copb-1, his-48
